# endochorion

Organism: Drosophila melanogaster
Source: Alliance of Genome Resources curated wild-type expression

One of the outer layers that envelops the oocyte and forms part of the eggshell. It surrounds the inner chorionic layer and is in turn enveloped by the exochorion. The endochorion is composed of a thin floor (or inner endochorion), and a continuous domed roof (or outer endochorion). The floor and roof are connected by vertical pillars. The outer surface of the roof shows protrusions organized in a regular roof network.

Genes expressed here (1):
- Pxd (Peroxidase): (oogenesis stage S14, immunohistochemistry) PMID:15979004

Identifier: FBbt:00000040
Parent terms: is a chorionic layer
